# pancreas (part 3 of 3)

Organism: Sus scrofa
Source: TISSUES (Jensen lab), experiments channel; confidence from 1 to 5
Aspect: BrendaTissueOBO

A large lobulated gland of vertebrates that secretes digestive enzymes and the hormones insulin and glucagon.

Genes annotated directly: confidence 0, Array, continued:
TBX20, DHH, SCFD1, CCNO, ADIG, TBC1D17, BMP4, ATOSB, GALNT5, PI15, KCNJ15, DNAJC5B, PHB1, NOL4L, SLC9A2, NSUN5, F1S1S3_PIG, COL25A1, SLC5A6, NDST3, L1CAM, SCRN1, TACSTD2, PDE6D, TRIT1,
GNPTG, PCDH9, PANK3, LOC100156062, RNF19A, WAP, GHRL, IL15RA, LOC100155381, ZC3H8, SP3, MAP4K1, CRTC2, WIPI2, CASP10, GALNT15, CLDN8, BNC2, AEBP2, TMEM117, GNB3, ZNF384, UBIAD1, NDEL1, NDUFB4,
ALKBH8, SARS2, CPT2, IL20RA, TIMM21, ATG3, SCYL1, TMEM128, LBX1, LOC100525239, ICMT, CHCHD10, LOC100516036, VAMP4, CASP8, GARIN3, SLC13A3, DPF2, ACSF2, BROX, AGTPBP1, TNFRSF4, UTP20, USP43, ANKRD46,
DCPS, SPATA18, ZNF81, PRM1, GDAP2, DCAF12, SERTAD3, HOXD1, CYP19A1, SLC25A4, BAX, OSBPL6, ZDHHC18, FHIP1B, TMEM209, GRAP2, ROCK2, CCNB1IP1, STK17A, LEF1, ING2, CBR4, RER1, SMURF1, SECISBP2,
ARID3B, DUSP15, DSTYK, MSANTD1, GASK1A, MYL2, AGPAT4, CCNJL, DERL1, A0A287B5P1_PIG, ITGB1BP1, LIMD2, EIF4E, AP1B1, MLH1, OPHN1, BCAM, TMEM245, TMEM168, SELP, SYCP2, PRKD2, SCAF4, CARMIL1, SDF4,
CHMP5, NCKIPSD, MYF6, TLR9, TMEM109, RPL17-C18orf32, EME1, FAM110B, CGREF1, MAPKAPK2, EXTL2, PMEPA1, KLHL32, COG1, ADSS1, ssc-miR-30c-5p, CCNQ, IRAG2, IARS2, DCUN1D4, PHF24, ARHGEF6, URB2, TRH, ASB4,
RASEF, ITSN1, CYB5A, ACTA1, NOC4L, MYLIP, GLCE, EXOSC8, ssc-miR-2320-5p, RALB, PIK3C2G, CD55, PRRT2, DIPK1C, MIR196A-2, DDX55, POLE, A0A5G2QSM7_PIG, MORF4L1, PWWP3A, CCL27, TACO1, CORO6, TRIM68, PIDD1,
SLC19A2, PPP6R1, MNDA, SCN9A, P2RX1, GYG1, F1SN48_PIG, C11orf53, SRGN, CYP2B6B, F1RHG2_PIG, IRF2, VWF, DNAI1, CD44, DACT1, TRIM35, FOXA1, CDNF, METRNL, INSYN2A, EN1, SEMA4G, TNFRSF19, UNC5D,
POMT1, PLCH1, GCC1, MARCHF5, SGSM3, SLC22A15, GRID1, CUTA, PGAP6, COG8, CCDC180, TMEM260, MINAR1, ECHDC3, PWP1, MIR125A, MFSD11, CAB39, ZNF75D, NECTIN2, TLCD3A, BEX1, TMEM132C, PARP1, RAB3D,
SFTPC, GJD4, GRB2, INKA2, TMEM25, UCHL5, LONRF3, RND3, SNX17, FASLG, SMARCC2, INHBA, URGCP, HLTF, UBD, ZNF770, UBQLN4, EFNB3, OR6M1, CACNA1D, LHX6, DPP8, SEPTIN12, CSNK1G1, SEMA7A,
SLCO1C1, KLKB1, DMTF1, MIEN1, MTERF2, BOLL, BLTP1, ssc-miR-17-5p, BLTP2, USP36, SORBS3, NUBP2, BUB3, REC8, GK5, P2RX2, PDE7B, RPP30, SLC9A7, SLC13A2, RNF6, C11orf97, ECHS1, GAB3, TBR1,
OXSM, PELP1, TRAPPC14, CYC1, HPGD, RBM17, RABL6, KCNH4, DNAJB5, FOXM1, CRBN, SEL1L3, TIFA, GUCD1, ABI1, PCSK6, USHBP1, SLC5A7, LRIG3, CDT1, EVC, MMP16, MEAK7, F1SGR9_PIG, LOC102159067,
P2RY6, AGAP2, PRDM10, DNAJC21, AGPAT3, PANX1, SPRY2, RIT1, SCN2B, CFI, PTBP1, STIL, UBE2O, DEPDC1B, TAMALIN, LOC100153925, GNAI1, ADAMTS8, APOBR, RCAN1, A0A287BI91_PIG, PHTF2, STX18, HOXD8, TTC22,
CEP41, ARHGEF25, MTHFD2, METAP1D, A0A5G2QKY7_PIG, SPIRE2, ATP7A, OR51A7, MYB, IL12A, LOC100737113, NUP188, MLF2, ABCC10, FAM20C, XYLT1, ORAI1, NPTX2, C11orf1, DDX31, LOC100622590, NEK9, DUSP28, LOC100153094, PLS1,
DENR, LOC100620339, TRIM44, EARS2, SERPINA5, DNPEP, MCU, SCN2A, ACO2, TFEB, LOC100516963, SF3B4, TTC9B, NHLRC2, PRDM12, SYT16, ESCO2-2, TUBGCP6, SEPTIN9, ZBTB7B, DR1, LOC100157267, THAP7, AP1AR, SPATA32,
NLRP13, PLAA, RAP2C, GGT1, RIOK3, COL8A2, DDX56, ssc-miR-545-3p, TBCCD1, HSD3B1, ABHD14A, LRRC2, RAB7A, PHC3, PITPNM3, RHOJ, SSRP1, S100A2, MRPL20, RXRG, BUD13, PPP2R5B, ZBTB2, G6PC2, ADAMTSL1,
ABCC1, SIK1, STK10, ZNF329, PHF1, TNFRSF1A, RWDD3, RORB, COL14A1, HAND1, PALS1, ATRNL1, HS3ST3A1, LOC100624086, F1SSN1_PIG, ATP1B2, SNCA, METTL3, OTUD4, ABCD1, WIPF3, DKK4, C6H19orf18, GARIN2, CLEC12A,
EIF3E, USP53, MARCHF4, KLF7, CKM, SAP30L, DLC1, CPS1, LIN7B, C1orf198, CYRIA, TECPR1, CRLF1, ACBD5, CBX3, ST6GAL2, NR3C1, SLC28A1, BNIP2, LOC100516891, LCN6, HOXB5, RPS6KA3, RPL10L, CTH,
ABRA, MYL1, CENPV, ALKBH4, GAN, SMIM8, ST6GALNAC4, AMZ1, CD28, OLFML1, ABL1, GSG1L2, MMP23, ADI1, CRYL1, LOC100155572, SOX21, ANAPC10, PROM2, TESK2, FAM124A, MIS18BP1, TELO2, CACNA1G, CNKSR1,
ADAM2, HHLA1, MATN1, NPLOC4, SPSB4, SAP130, MOB3C, DDX60, LACTBL1, SLTM, FUT2, NDUFAB1, KDM7A, NSG2, LOC100737265, LMNA, FHL2, CCDC188, CD93, TLE2, A0A287A7T3_PIG, GOLGA2, DCBLD1, SERTAD1, ATXN1L,
TRIM21, LOC100156107, CD1E, EXOSC4, KYAT3, FRS3, SELENOM, LOC100513817, ZFYVE19, GSE1, LARP4, ARPC4, PXDN, ABHD5, PARP2, CDH12, DIO3, RPAP3, HTRA3, OXR1, NKAP, C12orf49, USP25, UGP2, AVPR1B,
RRH, RETN, E2F4, CLEC1A, MRPS10, KDM5B, TRAPPC8, TLK2, INTS12, ACMSD, DYNC1LI1, NEFL, KAZALD1, TEDDM1, MAP3K13, FANCB, FAM180A, PRL, DCAF6, SCLT1, AADAT, IL17RB, STXBP1, RORA, AKAP10,
BOD1, E2F1, GOLT1B, LOC110262260, HEMK1, ADHFE1, RIMS1, SYN1, DPYSL4, BARHL1, NPAT, BSX, PTPN12, RTP3, CADPS2, NCBP3, C14H10orf120, ABCG1, TMEM176B, ARPC3, SPAG8, BAZ2A, SCNM1, BICD1, HMGCLL1,
NEDD4, SYTL1, DPPA5, SMG6, ACE, MAP3K6, WNT16, BICRAL, C2CD3, FJX1, ADGRF3, SLC12A1, ATXN7L1, ATP5MG, EIF3D, WDR12, SCUBE2, SEMA3G, BRD3, GEMIN5, NSF, SNX7, RASSF10, SOWAHD, ANGEL2,
NEUROD4, SLC25A53, TMEM63C, PPM1G, CPNE3, ADAM21, CIZ1, ATP10D, FAH, WNT3, LOC102165484, ERBB2, GPR108, MKRN2, CTBP2, PEBP1, DLL4, FAM117B, TOR2A, PTPRD, VMA21, PIGO, TMEM138, ZNF674, C4H8orf33,
ANKUB1, DACH1, LOC100737912, ARID3C, ABCB10, STC1, FFAR1, CYTIP, F1RUF1_PIG, TMX4, TMEM234, SPNS3, SLC46A3, NRF1, PPP1R21, SLC22A6, CT55, ITGA2B, SYCE1, ASH2L, USP18, SBSPON, DENND4A, CHMP4B, RAB31,
RPL35, PECAM1, LOC110255172, LDLRAD4, PARP3, GPR17, PHB2, MDGA2, RBFOX1, PLSCR4, LOC100154405, ARRDC3, STXBP6, CLDN15, KLHL5, PHKA1, SIRT5, SLC1A3, SRD5A1, CDK16, UBE2Q1, RRM2B, SLC5A4, LRRC18, DDX1,
ECHDC1, KLHL2, IL1R1, SPMIP9, PRPH, ELF2, LRRC51, AKAP9, ACVR1, PLLP, BTBD8, ssc-miR-19b, ANP32E, ABCA1, PDYN, CBLN4, NXPH2, MIER3, CRYGS, STC2, HCLS1, INPP5B, XRRA1, GDPD5, FAM221B,
JUNB, TBC1D9, LOC100739563, MIB2, REPIN1, ITGB3, MSL1, UBR1, LOC100156285, FBH1, HPD, TMEM203, SCAF11, POLD3, RETNLB, CIDEC, ALG13, PTPN9, ADRA2C, SLC33A1, SLC25A43, TAF4B, DNASE1L1, CDC73, ACKR1,
DDX42, SELENOS, HOXC13, SLC25A13, CAMSAP2, NCBP2, LRRC74B, CUEDC1, KLHDC10, ZPR1, GCLM, IFT56, PLK4, SGMS1, NOLC1, PGRMC1, DNAL4, LOC100621521, PML, CDK12, GAA, LAPTM5, PTPN3, ZNF536, ATP1B3,
GALNT7, RPL13A, FBXO4, NUP42, SLFNL1, AK8, TMEM184B, POP1, GIT1, IFT54, KLHL38, SLC26A2, MYO5B, LOC100523805, IL5RA, HNRNPC, COX18, SCIMP, LOC100521825, THAP12, SLC37A1, MED23, CCNB1, CHMP1A, CCDC66,
ROR2, SLC2A5, SLCO2B1, LOC100155088, MAP6, STK16, LRFN1, ZFP30, VAMP3, TMEM222, DONSON, M6PR, MTPAP, PCSK9, ALDH5A1, GPATCH2L, BANK1, SATB1, SNTB2, ABCF2, NXT2, ATAD3A, TREX2, RDH14, RUNX1,
RIF1, FAM81A, PLPPR1, SLC30A10, CEP350, TRABD, MAGIX, SLA-DQA, CPO, SNED1, ANAPC5, TOPAZ1, AEN, TSPAN7, F1SCQ0_PIG, ANKRD27, XRN2, A0A5G2RHI4_PIG, ILDR2, TAPBPL, TDRD3, ABCB5, NAGLU, ABCA6, ARHGAP30,
UGCG, PSTPIP1, VMA12, ST7, NEXN, WDR38, PTPN21, MRPS24, GARIN4, RAPGEF4, CHMP4C, CACNA2D4, PFN1, GRIP2, FAM185A, SYNPO2, TMPRSS4, DMRT1, KCND3, CCDC177, CNDP1, WTAP, DSCAM, B3GALT4, ANAPC13,
HEXIM1, TEX52, TADA2A, GHR, CAMKK2, UBAP1, TFAP2D, TNNC2, RFC5, DNAH9, RNPEPL1, STK26, LOC102157657, GRM3, FKBP1B, RRS1, ELAPOR2, STK17B, PDE6C, NUTM1, SLX9, FLT3, GPBP1L1, TMEM170A, CILP,
RAB5A, AP3M2, BCKDHB, ITPR3, PPP1R7, CGRRF1, LOC100517545, XRCC5, GREM1, ALMS1, ACOX1, NIPSNAP1, RAD54B, ZFAND5, CD8B, NKX1-2, PYGM, STAT1, PNPLA4, DTX3, TSSK2, MIR181C, RPP38, FSD1L, CXXC1,
PCSK1, TARDBP, CLK1, MED10, MMP1, KISS1, SMAD2, KHSRP, AREL1, USP19, CFAP45, ADORA2B, SNX25, EBAG9, THBD, CCDC60, ZBTB26, GHSR, NDUFB9, POLL, SLC16A3, TTL, CFAP221, SIM2, HSD17B4,
ADGRL4, MX1, ADGRA1, NEMF, PIGQ, POGLUT1, HEATR5A, PYGO1, PLB1, ADCY10, ANXA9, NAPA, METAP1, CEP57L1, PPP6R3, ISM1, PPP1R1A, IVNS1ABP, PLK1, UBA5, NCKAP1L, CRACR2A, P2RX7, CACNA1E, DSP,
LTBP2, DEFB114, RAB18, BAIAP2L1, METTL5, NMBR, HAUS7, TVP23C, ZNF213, ADGRA3, LOC102167001, RIPK4, RHEB, NUP155, TSPAN9, ZMIZ1, BCO1, MRPL28, GMFB, CLDN14, IFIT2, THOC7, CALU, TMEM42, UBE2D4,
PAN2, UBASH3B, RYBP, EIF3A, BTNL9, ARHGEF10L, FAS, FKBP5, ADAM11, CD19, NEURL3, FNDC5, CRABP2, DHRS1, CAPRIN1, BMPER, CAPZA1, AQP6, SBNO1, NPAS3, ZNF106, TNFAIP8, RBBP6, LOC100737180, FCRLA,
RFLNB, SEC61G, ZFAT, RBMS1, CLIC4, NRL, IL13, CEP97, SLC4A3, RBBP7, EVL, ZNF436, CHMP4A, PSMD8, DDHD1, SLC38A4, TRIM58, OXT, LDB1, VSX2, UBA6, P2RY13, SLC35A2, MRPL36, ACAA2,
ALKBH2, MIR2411, KIAA1549L, C20orf27, KIF26B, ERGIC2, TMED4, KCNK5, LOC102167894, WDR90, ADAMTS2, PLPBP, NSUN4, TUFT1, TENT5A, WDR97, SYDE2, PRPF40B, TET3, TRMT13, KLHL41, TLE3, CTNNBIP1, ODF4, GFOD1,
CNOT7, RPRD1A, EIF2D, FAM78B, PYURF, CCL4, OR51G2, LEO1, DUSP26, TIMM22, ZIC3, KCNH8, SLC25A36, FGD2, HSPB6, SNX2, MINDY4, TNXB, RARS2, GLRX5, TFAP2A, SLAMF8, SLC4A7, LINGO1, SUMO3,
INO80E, SRSF10, LOC100523780, HEATR5B, GNAI3, KBTBD7, OLR1, GPR137B, TMX1, TMEM183A, NR4A2, TMEM68, LGI1, HIRIP3, FNDC7, RPTOR, REEP1, NAPB, LOC100620532, PAQR7, MAPK6, DENND2C, ZSCAN12, LOC100518442, SMARCAL1,
EMILIN2, SLC16A13, SLC39A2, VBP1, CFAP157, RFK, LPAR1, ALAS2, ATIC, JPH1, PAX4, SERPINC1, WDR37, RAF1, LGALS12, ERCC8, PFDN6, BAG4, TBC1D8B, IMPG1, SOSTDC1, TNC, OR51S1, SLC35F5, MSANTD2,
SLC24A1, APOOL, MYH7B, KAT8, PM20D1, MRPS22, LOC100625111, LDHD, TTC39C, CCDC122, PHOX2A, ZNF318, CACNG6, NCOA5, SART3, PMS2, SMC3, CHRNG, A0A5G2R0P8_PIG, PRKCH, SPON1, EML5, UMOD, PLXDC1, KCNIP1,
MGAT5B, ANKS6, SNRPC, NR1H4, PDP1, LGALS2, EVX1, DNAJB12, DNAH11, ZNF668, CRISP2, GOLGA1, PAF1, TBKBP1, RABEP2, PRKCZ, CINP, CPSF4, ACSL1, SLC8A3, IMP4, MRM3, ZDHHC17, RAI2, CCL3L1,
NTHL1, PPTC7, UNC5A, C12orf66, ZNF76, DUSP4, FHIP2B, NKX2-8, WDHD1, RALGPS2, LMLN, MAP7D1, ENG, FAM120A, SLC9B2, MSH2, TUBG2, SEMA4F, DDX47, RANGRF, KRT2, LOC100517595, RNF44, CD151, TFE3,
HAPLN2, TNFSF15, CHRNA10, HLF, VPS13B, ECE1, SFTPB, SCGN, PRKCQ, HIBADH, TNFAIP1, PDE9A, GAS2L3, MBIP, LOC110255212, LOC100511338, DOCK9, KLHL18, FBXO32, MYCL, A0A5G2RNA6_PIG, TSPO, TDRD9, LLPH, DOCK7,
PARD6G, SLC35E3, TMEM170B, FCHSD2, ZSWIM9, DNAJC15, PADI4, KLHL23, TFPI, SIPA1L1, LOC100517285, SLC6A14, EPB41L3, R3HDML, ATF2, TRIM65, CELF6, SLC7A10, UTP25, RNF181, ELL2, HIGD2A, SLC7A1, NDUFB1, LMO7,
STK32C, CES1, BID, KLHL35, ZDHHC20, TACC2, EFEMP1, WDR13, TBC1D16, NCF4, CAMKV, FBXO31, MTMR10, EFCC1, MSMB, GRSF1, COG2, ATP6V1E1, LOC100523420, CMKLR1, HSF1, NBEAL2, NOL4, CORO2A, TRAT1,
TCTN2, AP1S1, HSD11B1L, LOC100624109-2, RBM18, ZMYND15, DNAJC27, VPS4A, SLC24A4, FKRP, LOC100516280, CDYL, SMU1, PSMB11, KRT5, MRPL43, SEC31B, MIR335, CEP131, ZNF697, PDPK1, CYBC1, OGDHL, WASL, CCDC47,
CRH, MIR224, SOWAHB, C8A, KHDRBS3, SCIN, RLN2, IGF2BP2, ZNF24, CASP8AP2, WNT8B, CLPX, AMBRA1, TMEM154, MVP, HKDC1, ZNF292, ANKRD61, MS4A12, C19orf54, MAFK, TSPAN5, RGL1, SH3KBP1, ALG12,
SERPINE3, RFX8, PLIN2, BATF3, CHN1, POU1F1, LRP11, LAMTOR1, STK33, PRSS57, DARS2, ASB7, BTG1, ATAD2B, TIMM29, NHLH1, YLPM1, RMC1, MRPS7, DAG1, CREB1, INPP5A, IP6K1, MYOZ1, PIP5K1A,
SYPL2, SEMA3A, GPLD1, CLINT1, USP46, FBXO40, STYXL1, CTSZ, SLC30A7, GRIK2, TMEM86B, AKIP1, ZNF250, DDX25, A0A287B8J8_PIG, RNF114, ZDHHC7, ALDH3A2, EZR, PHLDA2, ATXN2L, FRMD3, ADAP2, EDC3, DDX21,
LRATD1, TMEM44, PFKFB4, CLMP, MDN1, TFAM, OGDH, PHF23, H2AW, ZNF784, SLC35F2, UBAP2L, NDUFA10, ENDOV, CRELD1, LONRF2, FBLL1, PRPF40A, SEC62, FIBIN, PAK3, FBXW8, STRIP1, RPAP1, SPSB3,
MCF2, PRKAR2B, SPRY3, MIR362, KDELR1, NPFFR1, NOP9, RPUSD1, GPRASP3, FABP6, BEX5, VCF1, DSN1, LRRIQ4, XPO6, HCCS, VHL, LOC100511945, TMEM145, SNX13, ANKRD35, NHSL3, MRPL3, MTFR1L, MTARC1,
FNDC9, ING4, DLX1, C17orf67, LCP1, SLC25A28, HTT, WARS1, AARS2, AIDA, WDR24, HAVCR1, SLC44A3, BLTP3B, RABGAP1L, NAA30, OR4E1, USP13, LOC110258217, ZNF740, NFXL1, UQCC2, ZNF2, ABHD4, TMEM39A,
FEZ1, CDR2L, CHI3L2, THBS2, FAR1, NICOL1, IZUMO3, ARHGAP12, PHF14, ARR3, ZC3HC1, EHD4, PLPP6, KPNA7, MARCHF6, MRPS18B, SAMD8, ZNF34, AGA, CEP170B, NME6, MTIF2, OR52N5, NPHP3, ZNF582,
OR1D5, ZDHHC22, PRPF3, A0A287BMT3_PIG, LOC100522145, TBPL2, PRSS21, PSEN1, COL4A5, I3LAM0_PIG, ROPN1, ZMAT3, TMC3, ATCAY, MAPK8, DOCK3, PEPD, CYTL1, SHE, RGSL1, TOP2B, MYT1L, WNT2B, PARS2, FGF9,
TNP2, CLEC14A, SLC25A12, PCGF5, SFXN4, ANGPTL7, LOC100514671, CRPPA, SUPT3H, NRAP, CIAPIN1, GNG13, ACAN, PCGF3, NOPCHAP1, LOC100624226, TRIM40, BICDL2, LOC100513390, ZNF706, UBOX5, HPSE2, OTULIN, STXBP5, RAB6A,
SIKE1, ORAI2, SCTR, P2RY4, LOC100522080, HNRNPAB, LOC100513291, XYLB, POLD2, A0A287BQ31_PIG, THSD1, HIVEP2, PAN3, SOX11, ZNF609, OR13C3, FUT1, PSMD3, NRSN1, SLC30A4, PDE5A, PDZRN4, VILL, LOC100153360, ALOX15B,
TMEM115, ADAM15, SPOPL, CYB561D1, SEC11A, KCTD1, TTC36, DNAAF2, HMGCS1, GTPBP1, RPA3, RPS11, GIT2, ITGA1, MARVELD2, HPN, LYN, LPP, NEIL3, LHFPL5, SEC14L5, USP40, SYN3, PLCD3, OR6K3,
SLC22A2, IGBP1, NIPAL3, LYPD1, NUFIP1, CRP, TMEM185A, MAGEL2, NFE2, DOP1A, NECAP2, ZFYVE27, REPS1, NEIL1, PREB, NEDD8, NHSL2, LDB2, NR2C1, BCL2L12, PODXL2, HS6ST3, USP37, C15H2orf69, DHDDS,
SPAM1, LHX4, SLCO5A1, LRRK1, TMCC1, TMEM107, NPL, TTC1, SUPT7L, GATB, TRMT6, VPS37A, FGF21, SEC22A, LZTFL1, MIF, MXD1, WDR77, ENDOD1, SNRNP200, F1RPC9_PIG, NUP35, VPS26A, SLC25A24, C1orf131,
KCNC4, VTCN1, LRRC61, EXOC5, CCR9, ARHGEF11, ZBTB8A, RBKS, DEK, SEMA3C, OSBPL7, ANAPC15, ARID1B, MBOAT4, CATSPER2, N4BP3, MMP9, MBOAT2, PPP2R1B, BEND4, IL10RA, C7orf25, LOC100524336, NPTX1, HCRTR1,
TRHDE, PLD5, ZNF572, SLC25A27, GRIK5, BEST1, TMEM198, GINM1, TMPRSS5, LOC100155738, CLIC5, PIM1, FMO5, FAM114A2, ZNF575, TIA1, GDI2, MRPL46, NPFFR2, PDGFA, C2CD5, TMEM165, LOC106504191, FAM3C, MAP7D3,
ADAM19, SEZ6L, CNOT11, CD58, EXPH5, MKS1, C18orf25, WEE2, GMDS, CKMT1A, SNAP29, TEFM, OR52R1, TRIM72, ARHGAP27, BPIFA2, CPPED1, CCL19, F12, IQGAP1, RSPO2, LOC110258939, NUP153, CSF1, ISOC2,
PER2, MGAT4A, CD247, LOC100520117, TDH, OR6T1, PCDH7, GPBP1, TFF3, EDNRA, CCDC136, NDST2, STAB1, LOC100152824, ATG14, RBM8A, ACER2, PIK3R4, URAD, SEMA6A, F1RQ46_PIG, UNC50, ZNF711, POP4, STPG3,
CHST12, CYP1A1, K7GSB8_PIG, CTSV, RNF40, DMTN, RHOB, SLC35D3, RPS19, CD40, KIF1C, PKIA, KCNK1, IKBIP, SERPINA1, AGTR2, LMF2, CLVS2, AHNAK, ZBTB18, RAB7B, ST8SIA2, SALL3, ELOB, UBE2L3,
C9orf43, CSPP1, ZNF23, PPIG, CCDC17, AAK1, PSORS1C2, MYOZ2, SKIC8, ILKAP, REEP3, RICTOR, LANCL1, AFG1L, SMYD5, DNAJC12, CEBPG, DOK7, NDUFA9, PPIP5K1, ROBO4, GSPT2, ARHGAP17, FGF18, SLC28A2,
TBX3, PARN, WNT7B, MIR103-1, PCCB, ENTR1, DNALI1, SH2D3C, C1H15orf61, FTH1, ARIH2, TPX2, DCLRE1A, ARPC5, IL21R, NGDN, TMEM158, LOC100525026, LRRC40, SCUBE3, NEURL1, GPR68, C12H17orf75, C11orf54, TLK1,
SLC15A1, ETFA, GLP1R, SPCS3, PIAS1, EPHB4, MED8, JMJD6, SPTLC2, CALCOCO2, SCCPDH, PCLAF, MBOAT7, LRP3, USP38, TRPM6, MEMO1, XIAP, CTTNBP2, UBN1, POLR3D, RAD18, CRYBB1, COX7A2, BPIFB1,
RTP1, LPCAT2, LOC100516817, PTPRH, CCT4, GDF9, SPATA46, TAF5, CDK15, MPP7, ENOSF1, ARHGAP24, ADPRH, LIPH, PJA2, MIR130A, EFNA4, TMEM65, FZD3, TRIM25, DNAJC5G, TERF2, SERPINB5, MME, ITGA6,
TUT7, IDO1, ZC3H12B, CEBPE, LSM11, MLN, DNAJA3, PFKP, RNASEK, CLEC11A, SEMA4A, FBXO8, PEX11A, NR0B2, RASGRP1, UBP1, CST11, SMAP1, TASOR2, PEAK1, TAB3, GAST, KANSL1, SLC44A5, HSPH1,
MIR411, MAP4K3, FGF20, FXN, CDKAL1, EIF4A2, PEA15, JAKMIP3, DMBX1, AIRE, DLGAP1, PSMD9, ANKRD33, MSC, SACM1L, KIF4A, FNTB, SPAG1, EDARADD, OASL, HHEX, RXFP4, SNRPG, VPS54, ETV1,
JUP, ARHGEF3, OPALIN, EPDR1, A0A287ALR0_PIG, K7GLA3_PIG, LOC100153261, MRPL18, TCEAL1, KMT2D, LZTR1, EXOSC3, SACK1D, PANK1, INTS8, MEGF8, BBLN, NUP50, SFT2D2, STX7, IFRD2, MYCT1, HEATR4, ARL6IP5, PTPRZ1,
CRACDL, MRPL13, POLR3B, ESRP1, CACNG5, NRK, UTF1, PLCB3, THAP11, GREM2, RPL22, TDRD1, DPYSL2, LRRC38, ZZZ3, PLAG1, ANO9, CFAP52, OSBPL1A, TENM3, MRPS5, LIPA, TRA2B, EXOSC9, GATA2,
SEMA6C, SLC39A11, POLH, ZBTB10, ACTR8, MTCL1, CDC25A, TDP2, TOMM40, ssc-miR-143-3p, CD1.1, RPS25, CLDND1, AMMECR1, LOC100511607, PDS5B, CCDC198, NRARP, RHOA, SUV39H1, SIGLEC15, LOC100519177, PARL, COPS2, HDGFL1,
MIR323, SPACA9, RALGPS1, SERTAD4, DUSP21, LOC100521743, LOC100523670, CHRNB1, SPATA25, C15orf39, NIPBL, INSYN1, LOC100157169, NUS1, A0A5G2QH53_PIG, METTL24, FAP, F1SMH2_PIG, DNAJB3, SLC39A1, PCYOX1, SMARCD3, MIR206, ZNF792, APBA2,
FGF5, C2orf66, G0S2, SFMBT1, MIR95, HIVEP1, TNRC6B, ACP6, TADA3, UNC13B, ASF1A, GMPS, TMEM247, AMBP, VANGL1, ZNF268, LOC110258620, TRAPPC2B, DHX57, SEC61B, ATP6V1B2, ABR, ABI3BP, BOD1L1, DOLK,
SLC14A1, LRP10, BCL2L13, SLC36A1, SSX2IP, LOC100518616, FKBP4, CAPN7, MLLT3, C3H16orf96, SULF1, LOC100157987, USPL1, DDIT4L, KATNB1, KCNJ10, LOC100152428, INTS14, NXT1, EBF2, RASL10A, DRD2, ACTL10, LOC100625810, DNAH12,
SMS, AEBP1, ZNF507, TBC1D1, LOC100516454, ST3GAL1, UPRT, NALF2, LHX8, ZMYND10, COPS4, CCDC71, OLFM3, RHOBTB3, SPDL1, CCDC39, F1S987_PIG, THG1L, CCDC82, CGN, XRCC2, CCL11, RMND5A, RIMS4, NQO2,
AFG2A, UBL7, LOC100153496, SLC2A6, ZFHX4, SLC16A1, MID1IP1, SRGAP1, TMEM35A, SERPINB8, LOC396790, TSEN34, PIGU, ATG9A, DNAJC1, SAP18, SNRPA, NME7, IFT140, FBXL18, SOCS5, UBE2W, METTL25B, BTBD1, DPH5,
XRCC1, KCND2, RALA, PPP1R26, MAN2B2, BARD1, FAM209B, LOC100156174, SLITRK2, RXYLT1, ATP6V1C1, OR2S2, MC3R, CEP95, ESRRB, LCORL, ESF1, RSPH14, FGB, CLSPN, FAR2, AQP10, ADARB1, KIAA1614, NFKBIZ,
GALNT16, ACTN1, GALNS, TBK1, AIFM3, GMCL1, DUOX1, CAMK2D, RWDD4, BMP3, SIX2, BET1, DYRK3, CORO1A, RAPGEF2, SPATA20, SLC35A5, SNTA1, ADRA2B, GNG14, SEC23B, PIGR, MYBBP1A, METTL1, LMTK2,
LNP1, ANKRD29, SH3GL2, CASC3, A0A287ARF8_PIG, STIP1, CHTF18, MGAT3, IGSF8, TM2D3, TMEM151A, AURKA, VPS53, ARHGAP23, ESM1, METRN, DLST, CCNC, F1SFT7_PIG, NAA38, IL11RA, RERG, COL16A1, LOC100518622, ZNF622,
GPATCH2, GYS1, IL16, FSCN2, IER3, OTOP3, LOC100157581, CCDC51, VPS13A, IFN-DELTA-1, LYPD5, SCAF8, CLDN19, CIAO2B, A0A5G2Q838_PIG, RIMKLB, OR10A4, AKR7A2, IGFN1, PLPP5, PLEKHS1, NEK1, PLCD4, LRIT1, CLU,
DHX32, ROR1, PRRX1, CHM, RWDD1, VPS72, DHRS13, DNAJC2, ELK4, UTP18, PRR13, LOC100519326, CDCA7, VSTM1, ZC3H14, TPP2, BCORL1, LOC100515559, TLDC2, MYO16, B4GALNT1, NEFM, USP47, LEPROT, SLC25A31,
KLHL4, TMEM67, PSMC1, ACR, MTMR11, CPNE5, PIGZ, ZNF671, MYCN, RRP9, ARL11, HMG20A, KCNK15, DIRAS3, PRRC2B, DIO1, MRPS2, NGLY1, TLL2, CBX2, MAP3K1, KBTBD8, CCR10, PAX1, A0A287ANY8_PIG,
ZNF280B, SFR1, HSPA14, PCNX2, PMP2, CPD, ASXL1, SLC26A3, COL21A1, CYP1A2, ANKRD42, TMTC3, DCAF8, GLO1, EML2, TAS1R3, SUSD4, ZBTB7A, FANCE, FLYWCH1, SRP68, DDX46, KIF18B, SGTB, DENND6A,
CNTN3, ZMAT1, FGFR1, SLC25A34, LRRC8B, MYO6, HJURP, HOXA13, RRN3, PPL, ALDOC, PAMR1, IPO7, TCHP, I3LBW9_PIG, INTS5, RSPH3, LRRC57, CNTFR, SLC38A11, ADCK2, UNC13D, C8G, HSP90AA1, PUSL1,
SLC26A6, PSMD14, PHYKPL, SLC16A9, CAPRIN2, ANKRD28, TSNAX, SERPINA6, DENND4B, FDXACB1, PIGV, KIF14, RHCG, TBX4, CHRNA7, BAIAP3, CHD1, TRIM24, HOXB2, CMTR1, NYAP2, AGO2, RGS17, ARHGEF15, DTWD1,
EDEM2, SEPHS1, NPTXR, PAPOLA, MRE11, MERTK, NBEAL1, DCLK3, CRYBG1, CYP4F52, RANBP9, DNAH10, GAD2, XPO5, TSPAN14, CENPC, RTRAF, MIR215, PPP4R3A, SLC25A26, PPY, LOC100153863, TTC9, SEC14L2, NLN,
EIF1B, ADGRG6, FOXD4, USP21, TPBG, MR1, TEX44, MIRLET7I, VIPR2, UFC1, TMEM98, TPM1, SLC25A20, ADCY6, WDR45, ZNF148, CLDN11, C11orf80, PABIR2, RAB3GAP2, LRRIQ1, DHX30, PDK1, CRYGN, RIPK3,
SLIT3, XPC, VGF, LOC100515643, PRPS2, KRT39, ABI2, KCNMB3, RAB1A, PEAR1, WDR7, KDM6B, VSTM2B, U2AF1L4, CSK, PHF11, HCFC2, TSPO2, GSTZ1, LMX1B, CHD7, PSMG4, GPT, HDAC11, GLYR1,
ARHGAP42, FAXC, EYA2, RFC3, SLC35H1, CNR2, ID3, ELAC2, USP32, SLA2, HEATR6, TAF4, PPP1R35, SLC25A25, CDH16, TGFBR1, LOC110257692, PKLR, SYNJ1, PHLPP2, MIDEAS, ATG16L2, LOC100514009, IKZF5, ZNF174,
VANGL2, LYPLA1, BAALC, HOXB9, LOC100621771, ACADL, MTHFD1, POLG, SLC6A2, OAZ2, ITIH1, MIR652, STUB1, MMP13, POMT2, LOC100152150, RTCA, PFKL, LCN12, PIK3R1, MS4A8, ALG5, NANOS2, CALML5, ADA,
RENBP, RAB3GAP1, FNBP1L, KIF12, APH1A, TWSG1, EHD2, CIB2, UBE2K, NANOG, CXXC5, CDC42SE1, SLC35F6, NOXA1, GDF10, PPFIBP1, NTN4, DFFB, GPATCH4, IZUMO1, FBXO42, CACNG1, CHD4, SGCG, GSK3A,
ZNF655, DTL, ZC3H15, YAP1, HOXA2, GALM, ANKMY1, CDC34, HYOU1, CTTNBP2NL, SPHKAP, DYRK2, ACKR3, CLCC1, TMEM184C, INTS1, VCAM1, RAB11FIP3, CLDN6, SRSF7, IDH3G, RGL2, CDKN3, ARHGAP20, FGD5,
NSL1, LOC110262267, FASTK, DCLK2, HGF, GABRD, ABCG8, MRPL38, SYPL1, PLOD2, ZC3H3, BARHL2, POLR2C, HOXB3, NDUFA5, ZNF787, ETV3, LOC100519633, PFDN4, SAMD14, COMMD6, TXLNB, STIM2, P2RY1, BTBD9,
SNX3, MDGA1, SPRYD7, SLC26A7, SNX18, NFKBIA, NEBL, FAM120B, COL11A1, PDE1B, XCR1, LMBR1L, CREBZF, TMEM143, MFGE8, LCN9, C9orf24, TMEM116, GCKR, EXOC6B, JAG2, GPR15LG, PKD2, RBM22, MSRB3,
CCDC22, TEC, SSPN, APOM, NABP1, CPEB1, NELFA, CLIP1, TAGLN3, DGKK, MMS22L, NAA35, GORAB, GSKIP, EDDM3B, ZNF438, ANKRD13A, LOC396795, MEA1, NCKAP5, CEP68, RBM10, KCND1, SPATA13, SCML2,
MCMBP, MPL, AP2B1, TRAP1, PIKFYVE, WDR35, CHST11, ZNF215, FAIM, SLC6A3, VKORC1L1, NSUN2, PAK1IP1, GK, HABP4, HAO1, PTPRT, TMEM237, DCAF11, NOP10, DPY30, GJB1, CEACAM19, SMARCD2, RHCE,
LOC106510297, ALOX12B, LOC100525729, GABRB2, ssc-miR-708-5p, RASSF5, ABCA3, NTM, SLC1A1, MMGT1, RBP1, SFT2D3, CCR1, CHADL, KRT34, COMMD1, BFAR, PDCL3, ZCRB1, C17H20orf173, MIOS, XKRX, HOXD12, ITGA2, PPP2R2A,
MTX1, GRHPR, RAB44, THOC1, OGFRL1, FOXI1, LTV1, MMP2, LMCD1, MSI2, STARD8, ZKSCAN4, RABGEF1, MPDZ, STAC2, TIAM1, RAB27A, VWC2L, GTF2B, DRG1, SPICE1, METTL16, SLA-DQB1, SLC28A3, LRAT,
ZNF205, GATA6, VTI1B, VWA1, OPTN, CSMD2, PTK2B, AMN, MIR484, BCL3, AMIGO3, CASP9, NPTN, EXT1, SPPL2A, LOC100622082, FGF8, SPPL2C, LOC100512195, HSDL2, PISD, VMP1, BACH1, CSGALNACT1, GPHB5,
ZNF462, LOC100512836, PLP1, CDK1, PNMA8A, KRT82, OR52H1, SERPINB1, HSF2, SNPH, NEO1, TUBGCP2, CDK5R1, CD9, DDRGK1, CCPG1, BAHD1, BTD, SETD9, TRIM33, GPHN, TOMM20, SHROOM2, CSRP2, LIMCH1,
B9D2, MEIS2, PPWD1, LDLRAD3, MEIS3, CEBPD, TSPAN3, RAP1GDS1, XKR8, ADAT1

Genes annotated directly: confidence 2, Array (266):
NUDT3, COL6A3, MCOLN2, COL5A1, SF3B1, LOC110257159, USP24, AGER, C11orf52, CCDC71L, PGK1, ERBB4, ODF2, SCD5, PPP1R15A, SDHB, B2M, KLK1, KMT2E, NLRP12, PDIA2, PRIMA1, BCAT2, SLA-6, CKB,
GATM, LSM1, RPL4, TMEM9B, PLTP, SYNGAP1, IDH2, A0A287AX26_PIG, PHYH, SSR2, RPL36AL, NOL3, LOC100154071, UBA3, PRKAR2A, MEGF6, UNC5B, COL11A2, A0A5G2QKX6_PIG, TTR, ssc-miR-150, LOC100153468, HSD17B8, LOC100513889, ZC3H13,
ENTPD7, PABPC1L, EXOSC7, MIR23B, AQP8, IRAK1, CDIPT, MIR338, EGFL8, MIR574, TRARG1, ARVCF, ssc-miR-202-5p, BECN1, ERP44, EIF4H, LOC100737768, LOC100157018, PIK3C3, COL2A1, ENTPD6, ND6, MIR1343, COL6A1, LPCAT3,
GGN, HECTD2, USP22, INS, VPS28, KRTCAP2, YWHAB, UBAP2, CHPF2, PRRX2, SIAE, SLC25A29, ARHGEF9, LOC100158121-2, ABHD16A, SERPINI2, MAB21L3, ALG10, SLC3A2, RPL8, LOC100519675, ssc-miR-30a-5p, IL17F, LARP1, OTUD5,
ND4L, LOC100154182, APP, PRDM2, ALG11, TUBA4A, DNASE1, PRRT3, FBXL19, HNRNPA1, PNLIPRP1, FAM174B, RBMX, SURF4, LOC100514909, MIR185, ANKRD9, SLA-2, C1QL4, PDE4D, SERP1, ARPC2, HSPA5, FTL, CSTF2T,
MIR23A, RPSA, SYNE4, CELA1, ANKRD52, SLC4A4, SRRM2, RBM39, ATG4A, AMOTL1, VEGFA, ZFHX3, INHA, TRIP12, ICA1L, FLOT1, SRPRA, ANPEP, ATF6B, SON, CDC45, ATP5MC2, LY6G5B, SLC33A2, TMEM45A,
CFL1, FBXO21, KALRN, YBX3, PNLIPRP2, RRBP1, RPS12, CD4, FKBP1A, PPT2, RTN4R, LOC100524855, LOC100153340, PEMT, SLC38A5, STIM1, NRAS, ACTB, DDOST, MIR1224, PSAT1, F1S0K0_PIG, ASIC1, MIR181A-1, GPER1,
LOC100153366, TP53INP2, HNRNPF, RPS4X, TMED3, SGSH, MTCL2, TLR3, IKZF3, MIR105-1, PCBP2, POPDC1, HES7, PSME1, MADCAM1, TBCD, LOC102164863, FEN1, C1QTNF6, ssc-miR-199b-5p, GLG1, RPS18, PKIG, PPIE, ERP27,
CCND2, PPIB, TEX261, OR13G1, MIR320, CYP2A19, TTBK1, TUBB4A, RNF4, PGRMC2, LOC100515348, ZAR1, FCGRT, SPARC, MIR370, ARFGAP3, MIR195, RPL5, ZBTB17, NFAT5, RPS3, LYZL6, MIR107, CD109, ABLIM1,
I3LBH4_PIG, GPI, JAK1, FGFR2, LGALS9, SEL1L, TMUB1, DDR1, SPO11, MIR182, HSP90B1, LOC110259080, LOC100513517, GSC2, TMSB4X, PREX1, ATP5MC1, PTMA, LOC110258131, PHIP, RTN3, CEL, RPS6, RPS9, TMEM59,
EPB41L4B, FBXL20, TMBIM6, ssc-miR-181d-5p, SRF, PABPN1, MIR324, DNAJB11, MIR383, ATAT1, TMED10, KANK4, TRIAP1, BAG6, DDX39B, PLD3

Genes annotated directly: confidence 3, Array (42):
ATP6, ATP8, BCL7C, CAV1, CELA2, CLPS, CNGB1, COX1, COX2, COX3, CPA1, CPB1, CTRB2, CTRC, CTRL, CYTB, EEF1A1, GET4, GNAS, GP2, IGF2, JOSD1, LOC100302368, LOC100515554, LOC100621389-5,
MIR328, MUC13, ND1, ND2, ND3, ND4, ND5, PLA2G1B, PNLIP, PRSS2, RNASE1, RPL19, ssc-miR-10a-5p, ssc-miR-499-5p, SYCN, TFF2, TSC22D3

Identifier: BTO:0000988
Parent terms: is a digestive gland; is a viscus
